# alkylglycerol kinase activity

Organism: Homo sapiens
Source: Gene Ontology annotations
Aspect: molecular function
Evidence codes: IEA electronic annotation

Catalysis of the reaction: 1-alkyl-sn-glycerol + ATP = 1-alkyl-sn-glycerol 3-phosphate + ADP + 2 H+.

Genes annotated directly (3):
- DGKA (diacylglycerol kinase alpha): enables, IEA
- DGKZ (diacylglycerol kinase zeta): enables, IEA
- DGKQ (diacylglycerol kinase theta): enables, IEA

Identifier: GO:0047649
Parent terms: is a kinase activity; is a phosphotransferase activity, alcohol group as acceptor
